GO term: negative regulation of cell population proliferation
Species: Xenopus tropicalis
Database: Gene Ontology annotations
Description: Any process that stops, prevents or reduces the rate or extent of cell proliferation.
Identifier: GO:0008285
Synonyms: down regulation of cell proliferation; down-regulation of cell proliferation; downregulation of cell proliferation
Parent terms: is a regulation of cell population proliferation; is a negative regulation of cellular process
Regulates: negatively regulates cell population proliferation
Child terms with annotated genes: negative regulation of skeletal muscle cell proliferation (1); negative regulation of smooth muscle cell proliferation (1); negative regulation of epithelial cell proliferation (6); negative regulation of leukocyte proliferation (13); negative regulation of cell proliferation involved in kidney development (1); negative regulation of chondrocyte proliferation (1)
Aspect: biological process
Evidence codes: IBA biological aspect of ancestor; IEA electronic annotation; ISS sequence or structural similarity

Genes annotated directly: acts upstream of or within, ISS (6):
cnot7, sh3bp4, tent5b, tfap2b, wwc1, wwc2

Genes annotated directly: acts upstream of or within, IEA (9):
apc, bmp7, bmpr2, ctnnbip1, dlec1, LOC779549, pten, rb1cc1, tmem127

Genes annotated directly: involved in, IBA (15):
minar1 btg1 wt1 MGC75753 nupr1 tsc1 btg2 LOC100488442 men1 cdkn2c sav1 nf2 kank2 LOC100485014 cdkn2b

Further genes annotated to more specific terms (23):
- akirin1 (akirin 1)
- bmpr1b (bone morphogenetic protein receptor type 1B)
- cav1 (caveolin 1)
- cav2 (caveolin 2)
- cd80 (CD80 molecule)
- cd86 (T-lymphocyte activation antigen CD86)
- cdkn1b (cyclin-dependent kinase inhibitor 1B (p27, Kip1))
- cdknx (cyclin-dependent kinase inhibitor xic1)
- cnmd (chondromodulin)
- flcn (folliculin)
- hhla2 (HHLA2 member of B7 family)
- lgals9 (galectin 9)
- lgals9b (galectin 9B)
- lgals9c (lectin, galactoside-binding, soluble, 9C)
- LOC100489320
- LOC100496873 (uncharacterized LOC100496873)
- LOC101731191
- LOC105945375
- pdcd1lg2 (programmed cell death 1 ligand 2)
- ptgir (prostaglandin I2 receptor)
- tnfrsf14 (TNF receptor superfamily member 14)
- tnfrsf21 (tumor necrosis factor receptor superfamily member 21)
- tnmd (tenomodulin)
